Organism: Homo sapiens
Source: miEAA, NPInter mature

microRNAs (5):
hsa-miR-1297, hsa-miR-16-1-3p, hsa-miR-26a-2-3p, hsa-miR-26b-3p, hsa-miR-4465

microRNA set: KIAA2013
